# mitochondrial electron transport, NADH to ubiquinone

Organism: Xenopus laevis
Source: Gene Ontology annotations
Aspect: biological process
Evidence codes: IEA electronic annotation

The transfer of electrons from NADH to ubiquinone that occurs during oxidative phosphorylation.

Genes annotated directly: acts upstream of or within, IEA (15):
- ndufb6.S (NADH:ubiquinone oxidoreductase subunit B6 S homeolog)
- ndufb6.L (NADH:ubiquinone oxidoreductase subunit B6 L homeolog)
- ndufb9.S (NADH:ubiquinone oxidoreductase subunit B9 S homeolog)
- ndufa10.S (NADH:ubiquinone oxidoreductase subunit A10 S homeolog)
- ndufb8.L (NADH:ubiquinone oxidoreductase subunit B8 L homeolog)
- ndufv2.L (NADH:ubiquinone oxidoreductase core subunit V2 L homeolog)
- ndufc2.S (NADH:ubiquinone oxidoreductase subunit C2 S homeolog)
- ndufb9.L (NADH:ubiquinone oxidoreductase subunit B9 L homeolog)
- ndufa8.L (NADH:ubiquinone oxidoreductase subunit A8 L homeolog)
- ndufa8.S (NADH:ubiquinone oxidoreductase subunit A8 S homeolog)
- ndufa11.S (NADH:ubiquinone oxidoreductase subunit A11 S homeolog)
- ndufb8.S (NADH:ubiquinone oxidoreductase subunit B8 S homeolog)
- ndufa11.L (NADH:ubiquinone oxidoreductase subunit A11 L homeolog)
- ndufv1.L (NADH:ubiquinone oxidoreductase core subunit V1 L homeolog)
- ndufa10.L (NADH:ubiquinone oxidoreductase subunit A10 L homeolog)

Identifier: GO:0006120
Synonyms: oxidative phosphorylation, NADH to ubiquinone
Parent terms: is a aerobic electron transport chain; part of mitochondrial ATP synthesis coupled electron transport
